Transcription factor: ZNF141 (zinc finger protein 141)
Species: Homo sapiens
Database: DoRothEA, low-confidence levels D and E
Confidence scale: A (highest, curated) to E (lowest, predicted from motifs or co-expression)

Confidence E, positive mode of regulation (310):
AARSD1, ABCD4, ABHD18, AGO3, AHI1, AHSA2P, AKAP5, AKAP8L, ALG13, ANAPC4, ANKRD10, ANKRD26, ANKRD36, ANKRD36C, ANKZF1, ARGLU1, ARHGEF7, ARK2N, ARL6IP4, ASB14, ASB3, ATAD2B, ATG12, ATP6V1E1, ATXN3,
ATXN7, B4GALNT2, BBS1, BCL2L14, BCLAF1, BCO2, BMP8A, BRAF, BRWD1, BTAF1, C12orf76, C15orf40, C8orf44, C9orf72, CA5A, CAPRIN2, CASP9, CCAR1, CCDC14, CCDC66, CCNL1, CCNT2, CCP110, CDC16, CEP44,
CEP57, CEP95, CFAP54, CFAP69, CHD1, CLEC2D, CLK1, CLPTM1, CNOT2, CNOT9, CPSF6, CREBZF, CSNK1E, CTDSPL2, DDX27, DDX39B, DGKE, DGKH, DIDO1, DMTF1, DONSON, DOP1A, DPH7, DRC2, DYNLT2,
E2F5, EED, EIF2B5, ELK4, EMC7, EPM2AIP1, EXOSC10, FBXO3, FNBP4, FRA10AC1, FSIP2, FUBP1, FYRD1, GAN, GET3, GNRH1, GOLGA6L4, GPATCH2L, GPCPD1, GRIPAP1, GUCA1B, HELB, HGSNAT, HMBOX1, HNRNPD,
HNRNPH1, HSD17B7, HYCC2, HYPK, IFRD1, IFT81, KATNBL1, KHDC4, KIAA1328, KIF27, KLC1, KRABD5, L3MBTL1, LENG8, LMBR1L, LRCH3, LRIG2, LRP2BP, LRRC37A, LRRC37B, LRRC69, LSMEM1, LUC7L, LUC7L3, MAPK8IP3,
MARCHF1, MAT2A, MATR3, MBD4, MBTD1, MDM4, MED28, MEF2B, METTL3, MIDEAS, MIPOL1, MITD1, MLH3, MOSMO, MRE11, MSANTD2, MSS51, MTF2, N4BP2L1, N4BP2L2, NAA16, NAPB, NFE2L3, NHLRC2, NKTR,
NOL4L, NPHP3, NPIPA1, NPIPB4, NPIPB5, NR2C2, NSD3, NSUN6, ODF2L, ODR4, OGT, OVGP1, PAXBP1, PCF11, PCGF3, PDE6C, PDE8A, PGAP1, PHF10, PHIP, PKD2L2, PLEKHA8, PLGLB1, PNISR, PNN,
POLG2, POLR3E, PPP4R3A, PRMT9, PRP4K, PRPF3, PRPF39, PRR3, PRSS53, PTAR1, RASA2, RBM12B, RBM33, RBM39, RBM5, RBM6, RFPL3S, RFX3, RHD, RNF114, RNF217, RNPC3, RPAIN, RPAP2, RPRD1A,
RUFY3, SAFB, SAFB2, SCAI, SCLY, SENP5, SETDB1, SF3B1, SFI1, SIAH1, SLC22A5, SMAD5, SMC5, SPDYA, SREK1, SRRM1, SRSF1, SRSF10, SRSF5, SS18L1, STEAP2, STRADA, TAF1D, TARDBP, TAS2R14,
TAS2R20, TAS2R5, TEX10, THOC1, THUMPD2, TIAL1, TMEM212, TRIM52, TRIM73, TRMT10B, TRMU, TSPYL2, TTBK2, TTC14, TTC17, TUT4, TVP23C, U2AF1, UBAP1L, UBE2V1, UBN2, UHRF2, UQCC1, USP36, USP45,
USP49, WDR59, WDR75, XPNPEP3, XRCC3, ZBTB25, ZC3H11A, ZC3H11D, ZCCHC8, ZDBF2, ZFC3H1, ZFYVE27, ZNF10, ZNF12, ZNF121, ZNF140, ZNF160, ZNF169, ZNF207, ZNF224, ZNF253, ZNF254, ZNF26, ZNF326, ZNF331,
ZNF345, ZNF354B, ZNF410, ZNF431, ZNF445, ZNF451, ZNF487, ZNF506, ZNF519, ZNF529, ZNF540, ZNF546, ZNF548, ZNF567, ZNF571, ZNF595, ZNF621, ZNF638, ZNF654, ZNF678, ZNF721, ZNF738, ZNF765, ZNF785, ZNF789,
ZNF791, ZNF814, ZNF84, ZNF841, ZNF850, ZNF875, ZNF891, ZNF91, ZNG1E, ZRANB2
